Organism: Homo sapiens
Source: DGIdb

Targets (10):
- GC (GC vitamin D binding protein): TTD
- GUCY1A1 (guanylate cyclase 1 soluble subunit alpha 1): activator; ChEMBL
- GUCY1A2 (guanylate cyclase 1 soluble subunit alpha 2): activator; ChEMBL, TdgClinicalTrial
- GUCY1B1 (guanylate cyclase 1 soluble subunit beta 1): activator; ChEMBL
- GUCY1B2 (guanylate cyclase 1 soluble subunit beta 2 (pseudogene)): activator; ChEMBL
- KCNK16 (potassium two pore domain channel subfamily K member 16): activator; GuideToPharmacology
- KCNK17 (potassium two pore domain channel subfamily K member 17): activator; GuideToPharmacology
- NAMPT (nicotinamide phosphoribosyltransferase): PharmGKB
- NPR1 (natriuretic peptide receptor 1): TEND
- UGCG (UDP-glucose ceramide glucosyltransferase): TTD

Compound: NITRIC OXIDE
